Set: NIHOVCAR3 OVARY
Species: Homo sapiens
Database: Enrichr library Cancer Cell Line Encyclopedia
Set type: genes highly expressed in a cancer cell line relative to other lines
Resource: https://portals.broadinstitute.org/ccle/home

Genes (145):
SOX17, NTN1, DIRAS2, CD47, MEOX1, NDUFC2, NDUFA3, COL26A1, ST6GAL2, ZBBX, PAK4, URI1, TIMM50, PLD3, OSBPL11, C4orf54, USP35, SAMD4B, AAMDC, TRHDE, PAF1, SORCS1, EMSY, ULK4, RAB11FIP4,
EID2, MBOAT7, CMYA5, PRIMA1, LOC283392, ACER3, PARD3B, CHODL, PSMC4, C19orf47, FGF18, EIF3K, KPNA1, ADAMTSL3, ALG8, DNAJC11, CLDN6, MTCL2, ZNF148, PAX8, LRFN1, ANKRD45, FAM107A, SIM1, YIF1B,
LHX1, BEAN1, C19orf12, EMX2OS, ITGB8, KCTD21, CLNS1A, MRPS12, SPON1, RASL12, NRG2, SIAH3, SLC49A4, PAK1, BBOX1, LRCH2, H1-6, GPR162, PART1, LOC100133311, TMEM100, ACADL, CILP, AKT2, BTC,
MAB21L3, PSMD8, COX7B2, UPK1B, BMP7, HOXA2, USF3, GAS1, CDH6, LINC00470, DYRK1B, LIX1, POP4, OPRPN, RSF1, CPNE4, WDR5B, CAMTA1, MUC16, CNOT3, SUPT5H, EMX2, TSEN34, NPAS3, LZTS2,
FAM181A, LENG1, RHEX, PDE9A, KLHL14, ZNF780B, MUC7, TMEM178A, TFPT, SLC34A2, RNF180, IFT57, SMIM43, DACT2, CLDN16, FLG, SLC26A7, EGFL6, TMPRSS15, RAB11FIP2, SLC25A34, CDH18, GDPD5, ZNF780A, NPR1,
PLEKHG2, LOC100507263, PRRT3, RIMS1, GABRA2, SSUH2, BOC, SPOCK2, LOC100505650, LENG8, INTS4, SARS2, PPP1R1A, WSCD2, CLIC5, UMPS, PRPF31, MED29, ODZ3, CAPN6
